Organism: Homo sapiens
Source: Enrichr library Orphanet Augmented 2021
Set type: genes associated with a disease
Resource: http://www.orphadata.org/

Genes (101):
- PKP1 (plakophilin 1)
- FAM25C (family with sequence similarity 25 member C)
- CDSN (corneodesmosin)
- FAM25BP (family with sequence similarity 25 member B, pseudogene)
- SPRR1A (small proline rich protein 1A)
- SLURP1 (secreted LY6/PLAUR domain containing 1)
- LCE6A (late cornified envelope 6A)
- ZNF750 (zinc finger protein 750)
- CERS3 (ceramide synthase 3)
- DSG1 (desmoglein 1)
- FAM25A (family with sequence similarity 25 member A)
- KLK5 (kallikrein related peptidase 5)
- LYPD3 (LY6/PLAUR domain containing 3)
- SBSN (suprabasin)
- SERPINA12 (serpin family A member 12)
- SPRR1B (small proline rich protein 1B)
- RNASE7 (ribonuclease A family member 7)
- BPIFC (BPI fold containing family C)
- SULT2B1 (sulfotransferase family 2B member 1)
- LY6D (lymphocyte antigen 6 family member D)
- DEFB103B (defensin beta 103B)
- IL36RN (interleukin 36 receptor antagonist)
- SPRR4 (small proline rich protein 4)
- CLCA2 (chloride channel accessory 2)
- PSORS1C2 (psoriasis susceptibility 1 candidate 2)
- LIPK (lipase family member K)
- LCE1D (late cornified envelope 1D)
- CRCT1 (cysteine rich C-terminal 1)
- PLA2G2F (phospholipase A2 group IIF)
- LCE1B (late cornified envelope 1B)
- TMPRSS11F (transmembrane serine protease 11F)
- SPINK7 (serine peptidase inhibitor Kazal type 7)
- KRT2 (keratin 2)
- KRT16 (keratin 16)
- FOXN1 (forkhead box N1)
- SERPINB13 (serpin family B member 13)
- LCE2C (late cornified envelope 2C)
- KLK9 (kallikrein related peptidase 9)
- LGALS7 (galectin 7)
- LY6G6C (lymphocyte antigen 6 family member G6C)
- CALML3 (calmodulin like 3)
- KRT78 (keratin 78)
- SPRR2E (small proline rich protein 2E)
- CARD18 (caspase recruitment domain family member 18)
- LCE1A (late cornified envelope 1A)
- LCE4A (late cornified envelope 4A)
- CALML5 (calmodulin like 5)
- RPTN (repetin)
- PLA2G4E (phospholipase A2 group IVE)
- S100A7A (S100 calcium binding protein A7A)
- CWH43 (cell wall biogenesis 43 C-terminal homolog)
- KLK8 (kallikrein related peptidase 8)
- AADACL2 (arylacetamide deacetylase like 2)
- LCE3E (late cornified envelope 3E)
- IVL (involucrin)
- KRTDAP (keratinocyte differentiation associated protein)
- CNFN (cornifelin)
- SPRR2A (small proline rich protein 2A)
- PSAPL1 (prosaposin like 1)
- LORICRIN (loricrin cornified envelope precursor protein)
- KRT6B (keratin 6B)
- FLG2 (filaggrin 2)
- SACK1C (scaffolding CK1 anchoring protein C)
- FRG2HP (FSHD region gene 2 family member H, pseudogene)
- SDR9C7 (short chain dehydrogenase/reductase family 9C member 7)
- S100A7 (S100 calcium binding protein A7)
- LCE2B (late cornified envelope 2B)
- KPLCE (KPRP N-terminal and LCE C-terminal like protein)
- SERPINB12 (serpin family B member 12)
- NCCRP1 (NCCRP1, F-box associated domain containing)
- HS3ST6 (heparan sulfate-glucosamine 3-sulfotransferase 6)
- KPRP (keratinocyte proline rich protein)
- KRT14 (keratin 14)
- PGLYRP3 (peptidoglycan recognition protein 3)
- KRT77 (keratin 77)
- SPRR2B (small proline rich protein 2B)
- ALDH3B2 (aldehyde dehydrogenase 3 family member B2)
- LCE3D (late cornified envelope 3D)
- LCE2A (late cornified envelope 2A)
- SLC39A2 (solute carrier family 39 member 2)
- FAM25G (family with sequence similarity 25 member G)
- WFDC5 (WAP four-disulfide core domain 5)
- SPRR2G (small proline rich protein 2G)
- LCE1F (late cornified envelope 1F)
- LCE1C (late cornified envelope 1C)
- CRNN (cornulin)
- KLK13 (kallikrein related peptidase 13)
- KRT6A (keratin 6A)
- LGALS7B (galectin 7B)
- PGLYRP4 (peptidoglycan recognition protein 4)
- SPRR2D (small proline rich protein 2D)
- LCE5A (late cornified envelope 5A)
- RNF225 (ring finger protein 225)
- LCE1E (late cornified envelope 1E)
- DEFB103A (defensin beta 103A)
- MUCL1 (mucin like 1)
- LCE2D (late cornified envelope 2D)
- BNIPL (BCL2 interacting protein like)
- NEU2 (neuraminidase 2)
- KRT6C (keratin 6C)
- IL38 (interleukin 38)

Set: Mal de Meleda ORPHA:87503
